GO term: aspartate kinase activity
Species: Schizosaccharomyces pombe
Database: Gene Ontology annotations
Description: Catalysis of the reaction: L-aspartate + ATP = 4-phospho-L-aspartate + ADP + H+.
Identifier: GO:0004072
Parent terms: is a phosphotransferase activity, carboxyl group as acceptor; is a amino acid kinase activity
Aspect: molecular function
Evidence codes: IBA biological aspect of ancestor; IEA electronic annotation; ISS sequence or structural similarity

Genes annotated directly (1):
- hom3 (aspartate kinase): enables, IEA; ISS; IBA
